Gene set: MCF-7 cell
Species: Homo sapiens
Database: Enrichr library Tissue Protein Expression from ProteomicsDB
Set type: proteins with high abundance in a cell line or tissue by mass spectrometry
Resource: https://www.proteomicsdb.org/

Genes (301):
KLF10, HOXB4, DGCR6L, ZNF302, GNAT1, ZNF74, GDF5-AS1, DDX11, SSX1, FBXW4, LRRC70, FER1L6-AS1, SLC17A9, CENPW, HLX, SH3BP5, CEBPG, ZFP57, E2F5, OR7D4, PAX6, ZNF486, DPRX, ZNF2, CCNI2,
ADAM30, TIGD4, JDP2, SLC16A12, TMEM203, WNT8B, BEST4, CLEC12B, GABRR1, TBX21, OR4E2, DHDH, SOX30, SYNDIG1, BNC1, CTAGE1, CHRM3, ZBTB39, CRY2, CYP27B1, KCND3, ASIC2, TUBD1, CREB3L3, SPOPL,
NEURL2, PRMT8, TMEM200B, SAMD11, NECAB1, ZC3H11D, GLIS1, MMP19, YPEL1, VGLL1, ZNF20, GLB1L3, DTX1, REXO6P, FAM182A, CD83, B3GNT9, SHOX, DNAJC22, SPATA24, BBS4, OTOGL, LUZP4, TEN1, LYG2,
FRAT2, FOXJ2, TEX13A, KLHDC7B, TRPM6, MARVELD3, GUCA1A, ZSCAN5C, TTC6, PITX2, UBE2NL, AMIGO3, AHRR, TCF21, OR52B4, COX10, STK32A, SOCS7, E2F2, ACP4, SLC35A4, ZNF600, CCDC7, TBX15, DZANK1,
PABPC1L, ZNF141, LMO1, SVOPL, RNF223, PCDHB8, NKX6-1, ASB16, SLC25A41, DNAAF11, FOXC2, PSKH2, CACNA1I, C2orf68, OTUD1, OLIG2, ZFP1, ZNF517, HOXC12, MARCHF1, RASGEF1A, KRT26, TFDP3, CLCN1, IRX1,
ANKRD60, CYP26C1, FLVCR2, PCDHGA5, HTR3E, NKAIN1, ADTRP, PIERCE1, KCND1, C2orf15, NRSN2, PPP1R15B, RASD2, PCDHB11, WDR5B, SLC39A2, IGFL2, OR2A25, SIVA1, OR2T10, SLC24A4, PIP5KL1, SLC46A2, NXPH4, BMF,
CNIH3, ZNF25, SPATA3, MOSPD3, USP50, PADI6, SCN2B, HMGCLL1, KIR3DL2, MMP24, OR51G2, MAGEB10, CCDC3, THAP2, CCDC26, FAM124B, CYP46A1, ZBED2, IRX3, B3GALT4, BTNL2, KLHL10, HSF4, IKZF5, ZNF468,
DDX25, OR10X1, TPGS2, KIAA0040, MMD2, DORIP1, ANGEL1, CACNA1D, RAB26, HOXC10, GRHL1, MFSD8, OR4K17, IRX4, C3orf62, EFNA4, OR52E4, RGS13, PNLIPRP3, PGAM4, SERHL, FIGN, RLN3, PTCHD1, C1orf159,
ZNF585A, ZBTB41, PCDHGA7, ZNF627, ZNF548, OR6T1, ZNF653, ZNF213, GRIK4, GRM2, HINFP, POPDC3, ZSCAN1, RALYL, HOXA5, ADIPOR2, GLI4, MUSK, KLHDC1, NAA60, KCNJ8, AGTR2, SOCS4, KLHL32, SLC25A38,
ZNF266, ATP5MC3, SNURFL, OR6A2, ZDHHC16, ABHD1, FUZ, ZNF563, KCNV1, ZNF439, IFFO2, PDE6B, C9orf85, CIB2, HOXC13, KRT40, ZNF319, LINC01545, BTBD19, PLPP7, CCNJ, PLEKHN1, ANKRD20A4P, ATOH7, GPR162,
PPP2R3B, PILRB, PCDHGA3, SLC36A4, RCVRN, MT1L, NPBWR2, SHISA3, CCDC162P, BTG1, SLC39A12, ENTHD1, ERAS, ABHD8, ZNF76, ZFY, GATA1, CWH43, ZNF295-AS1, C2CD4D, DUSP10, THRA, TCTN1, SLC66A1LP, BCL2L11,
PCDHB7, TMEM185B, KCTD19, POU2F2, LINC00472, ZNF71, TFCP2L1, ABTB1, GPR65, TTC24, SLC6A5, ZNF879, HERC2P3, RAET1G, BIK, ZNF467, MAGEB6, IRGM, CACNA1F, OR1E3, KITLG, ZNF341, KRCC1, ZMYND10, KREMEN2,
FCRL4
